Organism: Mus musculus
Source: miEAA, GO Annotations indirect mature

microRNAs (3):
- mmu-miR-3065-5p
- mmu-miR-124-3p
- mmu-miR-9-5p

microRNA set: condensin complex (GO:0000796)
